Organism: Drosophila melanogaster
Source: FlyEnrichr library GO Biological Process 2018
Set type: genes annotated to a Gene Ontology biological process

Genes (20):
Ald1, CG11249, CG12229, CG2964, CG7069, CG7362, CG9010, CG9961, Gapdh1, Gapdh2, Hex-A, Hex-C, Hex-t1, Hex-t2, Pfk, Pfrx, Pgi, Pgk, PyK, Tpi

Set: glycolytic process (GO:0006096)
